# rna polymerase ii transcription factor binding transcription factor activity involved in negative regulation of transcription

Organism: Homo sapiens
Source: Harmonizome dataset GO Molecular Function Annotations 2015
Set type: molecular function

Interacting selectively and non-covalently with an RNA polymerase II transcription factor, which may be a single protein or a complex, in order to stop, prevent, or reduce the frequency, rate or extent of transcription from an RNA polymerase II promoter. A protein binding transcription factor may or may not also interact with the template nucleic acid (either DNA or RNA) as well. (Gene Ontology, GO_0001191)

Genes (34):
AHRR, BEND6, BHLHE40, BHLHE41, CITED2, CREBBP, CTBP1, ELANE, EOMES, HDAC1, HDGF, HEYL, MLIP, N4BP2L2, OLIG3, PHF12, RBBP8, RIOX2, SIN3A, SIN3B, SOX3, SPEN, TBX15, TBX18, TBX6,
TBXT, TCERG1, TCP10L, TFAP2A, TFAP2B, TLE1, URI1, UXT, ZMYND8

Link: http://amigo.geneontology.org/amigo/term/GO:0001191
